Organism: Homo sapiens
Source: miEAA, GO Annotations mature

microRNAs (3):
hsa-miR-152-3p, hsa-miR-24-3p, hsa-miR-27b-5p

microRNA set: negative regulation of tumor necrosis factor-mediated signaling pathway (GO:0010804)
